Transcription factor: YY1 (YY1 transcription factor)
Species: Homo sapiens
Database: ChEA3 tissue library, cervix
Content: genes co-expressed with the factor in samples of this tissue

Co-expressed genes (300):
POLR1E REEP1 AGAP1 CCDC6 FBXW11 NT5DC1 QDPR CSNK2A2 SGO1 CENPN AHCY CS EVA1C NOB1 LRRC59 MYBL2 AC093616.4 CR2 PBK CDCA2 KIAA1191 SORD PLEKHA2 CHRAC1 CERS2
PRPS2 PKP4 PRKACA GLUD1 RPRD1A DDN TUBA1C FAM81A PRPF31 CKS1B KLF5 NT5C3B FBXW10B PRUNE1 DCTN5 ANKRD40 GLE1 GOT2 API5 RAB1B GTF3C2 GPHN MARK2 ZNRF2P2 RP11-1415C14.4
CDC42BPB ZBED3 FAM111B KLHDC10 PAICS PARP1 GCSHP5 CNOT6 RFX5 ZNF410 TBCE KDM3B PPM1G AP2B1 DUS2 ILRUN JPT2 DHFR RCC1L RPA1 ADGRF5P1 SSRP1 OSBPL10 NDRG3 NBPF6
FAM187A ELAVL1 EIF4H ADCYAP1R1 CENPH TNFAIP1 FAM120A RRM2 TUBGCP3 MRPL9 ME1 PRKAR2A CHCHD3 CDH9 MAP2K1 NUDT3 OR7E126P AAR2 TPGS2 FAM184B XPO7 GATAD2A DTL RASA4B ENSA
SRSF9 TSPAN7 NCAPG POLDIP2 KIF1C UBR7 DONSON FBXO16 FAF1 MAPK9 CTD-2116N17.1 PRMT5 ALDH1B1 HOXA7 FOXM1 PCDH17 SEPTIN8 TYMS GPD1L GCSH KDM4A MYG1 NGEF WDTC1 SCFD2
KIF3B BMS1 RBFOX1 USP10 GATAD2B IFNWP19 FNDC10 ZC3H4 PI4KB MRGBP SYNM RP11-501C14.7 CARHSP1 PYGL HLF ZSWIM9 ASF1B SPIN4 PMVK MARK1 NFIC SLC25A24P1 PIP4K2C PPP3R1 GLO1
PPP1CC BRD3 SLC2A13 CIZ1 DNAAF19 RDX LRRC37A15P UNC119B RNF2P1 DDX19B RPL37A ALKBH5 MAZ SLCO1B3 GRPEL2 PPP1R14B ITPK1 CDCA5 CDH12 RP11-717K11.2 MLEC NRG4 KRT8P46 SLC25A1P5 ZWINT
OIP5 CCT4 KCTD9 VTI1B LSM12 LIG1 FAM27B CICP16 KCTD16 COPA COL19A1 OPN1SW FADD TMTC1 AURKA DHRS4L2 TACR2 GDE1 PRKX INPP5A TMEM183A TPX2 HDAC3 RAB28 RP11-51F16.9
SERBP1 TCF19 KLC2 EDC3 PSMD5 GPN1 MORC2 ZNF473 HAUS4 RNF182 TEX261 EMC8 SKOR1 UNC13B NBPF4 SPRYD3 STAC3 POFUT1 LMX1A MFAP3 FKBP4 SH2D4A OR7E14P YTHDF1 LRRC37A16P
BIRC5 VDAC1 PABPC1 PTPN9 CTC-471F3.5 ADNP CNGB1 RP11-29H23.5 KHDRBS1 KHDRBS2 TBC1D13 KIF4A CYP2C9 BCAR3 RPL13A AC011043.2 AC011841.1 DLGAP4 ABLIM1 NXF3 RP3-370M22.8 ZNF420 BRD4 ILK DDHD2
ATF7 RPS10 STN1 RASA4CP CDYL CSNK2A1 GRSF1 FAM86B2 MOCOS PACS1 RUSC1 FBL MAP7 UCK2 C16orf46 VPS51 PDAP1 NCAPG2 SKP2 RITA1 PEX19 MCM4 SACK1D CHRM3 HNRNPL
PARP16 DHRS4 CEP55 POM121L9P KCMF1 TARDBP SPDYE12 CBY1 STARD7 GSPT1 THSD1 ZNF232 DLAT ACBD3 CAST FAM86C1P LRRC47 NUS1 CSNK1A1 CCNF ARHGAP11A AL450992.6 PA2G4 HEBP1 CCNB2
